Organism: Homo sapiens
Source: Harmonizome dataset COMPARTMENTS Curated Protein Localization Evidence Scores
Set type: cellular component
Association: protein-cellular component associations by integrating evidence from manual literature curation
Measurement: association by literature curation

Genes (333):
COPG2, APPBP2, AP3S1, SPARC, SNX18, SNX17, COPB2, COPB1, RAB7A, GAD1, SPPL2A, SPPL2B, COPZ2, COPZ1, SEC24C, SEC24D, RASSF9, CLCN3, DENND4C, AFTPH, DTNBP1, GPRC5C, RHBG, GPER1, DMBT1,
CSPG5, HIP1, ECE2, ATP6V0A1, ARHGAP21, AP1S2, AP1S3, SMAGP, GPRC5A, ANXA3, VOPP1, SEC31A, SEC31B, TICAM2, LAMP2, LAMP3, AP2A1, SLC2A4, IL15RA, AP1B1, ICA1, RILP, ZDHHC17, CLTB, CLTA,
ABCC4, AP2M1, RAB11FIP1, CLIP1, HIP1R, AP1G2, C2CD5, MYO6, MYOF, SCYL1, AMPH, VMA21, NCALD, HTT, SNX5, SNX6, SEC13, VAMP2, AP2S1, YKT6, RAB21, SREBF1, GABRA2, TYRP1, AP1M2,
DIPK2A, SNX9, SELP, BACE1, TNK2, MARCHF8, MARCHF1, AP1M1, SREBF2, PHLDA1, TMED2, SPPL3, GPR143, TMEM67, ITM2B, TMED7, ZNRF2, SNX33, CALY, SERPINA5, DAB2, BAIAP2L2, SYT1, SLC17A5, SYT4,
OCA2, CEMIP, GPHRA, SYN3, GPHRB, ATP10B, AP1S1, SYP, SLC18A1, SLC18A2, CA4, RAB26, RAB11FIP2, VAMP1, TRIM72, FMN2, YWHAQ, HLA-DRB1, TOR1A, YWHAH, CD74, YWHAB, YWHAG, HLA-DQA1, TBC1D4,
HLA-DRB5, HLA-DRB4, HLA-DRB3, HLA-DQA2, MSR1, HLA-DPA1, SEC24A, ITGB3, SLC18A3, MDM2, COPG1, GRIA4, NECAP2, TH, SLC17A8, SEC24B, HLA-DRA, SYT2, SLC26A6, LMAN1, STING1, FCGR1A, FCGR1BP, CD207, HLA-B,
CD163, COLEC12, EQTN, ZDHHC13, CLTC, MARCO, DNAJC5, GJA1, ATP6V0E2, ATP6V0E1, DNM2, CD9, HLA-A, ARFGAP1, HLA-G, SLC30A8, GRIA1, GRIA2, ARCN1, RAB11B, YWHAZ, UBA52, VAMP8, SLC30A5, WASL,
HLA-DPB1, RAB14, RAB13, RAB10, HLA-F, SCARB1, SLC17A7, RAB11A, RAB3A, SLC17A6, SCARF1, LAMP5, AQP6, AQP2, SEC23A, PICK1, SEMA4C, FZD5, FZD4, FZD2, MCFD2, HLA-C, HLA-E, ATP6V0C, ATP6V0B,
NOS3, ITGA2B, UBC, UBB, SFN, RAB8A, RAB8B, PI4KA, MYO5B, STAB1, APOB, ATP6V0A2, SPIRE2, ATP6V0A4, LDLR, YWHAE, AP2A2, B2M, STAB2, SPIRE1, ROR2, CYBA, CYBB, GRIA3, CPE,
ZP3, APPL1, CAV1, OTOF, SYNRG, CAMK2B, AP2B1, ITPR1, COPA, TMED10, COPE, CD36, RPS27A, AP1G1, CACNG3, CACNG8, CUZD1, EXOC3, TMEM163, LNPEP, HLA-DQB2, CACNG2, CACNG4, CD63, GAD2,
HLA-DQB3, SH3GL2, KIF1B, HLA-DQB1, ATP6V0D1, ATP6V0D2, ADAM8, SAR1B, SLC32A1, CAMK2D, CAMK2G, NOSTRIN, ARRB1, HSPA8, CAMK2A, WNT5A, TMED3, SLC11A1, ANXA4, TCIRG1, RALA, DLG4, SGIP1, GIPC1, SYNPR,
ACP3, AHNAK2, SYPL1, TEKT3, SYPL2, VAMP5, USO1, EPN2, SUN1, EPS15, DRD2, SCAMP1, DRD4, HRG, WAS, TRIP11, FLOT2, TMEM190, LAMP1, SNCA, CAV2, SV2A, ULK1, SYCN, ZG16,
KCNQ1, CACFD1, STX1A, CLTCL1, CLCA1, NCK1, NCK2, BSG, VAMP3, SLC30A3, TEX101, PAM, RAB27B, RAB27A, IFT88, SYT9, SEC23B, SLC5A6, PCSK4, CD46, ASPSCR1, FNDC3A, SPACA1, CFTR, ABCA3,
RPH3AL, PI4K2A, SYNGR1, DENND1A, PIKFYVE, NECAP1, GRB2, IZUMO1

Set: vesicle membrane
The lipid bilayer surrounding any membrane-bounded vesicle in the cell. (Gene Ontology, GO_0012506)
